CSRP2BP
Homo sapiens, Enrichr library BioPlex 2017

Set type: proteins that physically interact with the named protein or belong to its complex
Resource: http://bioplex.hms.harvard.edu/

Genes (19):
CARD8 CBY2 CDC16 CDH19 CORO6 IKZF5 LMO2 MAGEA10 MBIP MYF6 PSMC3 PSME3 RFPL4B SGF29 TADA3 TMOD3 TMOD4 TP53INP1 WDR5
